KIAA1239
Homo sapiens, miEAA, NPInter mature

microRNAs (8):
hsa-miR-125a-3p hsa-miR-326 hsa-miR-330-3p hsa-miR-492 hsa-miR-508-3p hsa-miR-606 hsa-miR-631 hsa-miR-802
